# nuclear cyclin-dependent protein kinase holoenzyme complex

Organism: Homo sapiens
Source: Harmonizome dataset COMPARTMENTS Curated Protein Localization Evidence Scores
Set type: cellular component
Association: protein-cellular component associations by integrating evidence from manual literature curation
Measurement: association by literature curation

Cyclin-dependent protein kinase (CDK) complex found in the nucleus. (Gene Ontology, GO_0019908)

Genes (7):
BCCIP, CDK12, CDK13, CCNH, CDK5R1, CDK5, CDK5R2
